Organism: Mus musculus
Source: miEAA, miRTarBase mature

microRNAs (2):
- mmu-let-7b-5p
- mmu-miR-26a-5p

microRNA set: Itsn2
